G protein-coupled serotonin receptor signaling pathway
Macaca mulatta, Gene Ontology annotations

The series of molecular signals generated as a consequence of a G protein-coupled serotonin receptor binding to one of its physiological ligands.

Identifier: GO:0098664
Synonyms: G-protein coupled serotonin receptor signaling pathway
Parent terms: is a G protein-coupled receptor signaling pathway
Child terms with annotated genes: adenylate cyclase-inhibiting serotonin receptor signaling pathway (9); phospholipase C-activating serotonin receptor signaling pathway (6)
Aspect: biological process
Evidence codes: IEA electronic annotation

Genes annotated directly: involved in, IEA (6):
- HTR2A (5-hydroxytryptamine receptor 2A)
- HTR2B (5-hydroxytryptamine receptor 2B)
- HTR2C (5-hydroxytryptamine receptor 2C)
- HTR4 (5-hydroxytryptamine receptor 4)
- HTR6 (5-hydroxytryptamine receptor 6)
- HTR7 (5-hydroxytryptamine receptor 7)

Further genes annotated to more specific terms (10):
GNAO1 PLCB3 GNAI1 HTR1F GNAQ HTR1E HTR1A HTR1D HTR1B HTR5A
